# MSC (musculin)

Organism: Homo sapiens
Source: ChEA3 tissue library, breast
Content: genes co-expressed with the factor in samples of this tissue

Co-expressed genes (300):
HAS2, GPR176, INHBA, NPPB, CDH2, RND3, WNT5A, HMGN1P13, IL33, SPOCK1, TMEM158, FSTL1, KRTAP1-5, SELENOM, TFPI2, RSAD2, VEGFC, RFLNB, LOX, GREM1, CXCL8, SDR42E1P5, RP11-404P21.8, COX20P2, BDKRB1,
CTD-2367A17.1, PPP3CC, SCARF2, TNFAIP6, TWIST2, SHOX2, CALHM5, TRPC4, EBI3, FGF2, FOXF1, PRR16, ITGA5, TPM2, LOXL3, HIGD1AP11, RCN3, RFX8, CEMIP, TRAJ49, RP11-167P23.2, CCL22, ESM1, KRTAP21-2, PDCD1LG2,
GCSAM, PPP1R18, EFEMP2, DENND5A, TIMP1, SERPINH1, CPA2, THY1, IGKV1OR2-108, PID1, TRAJ50, DPP4, APOL1, NGF, TRAJ44, CCDC71L, SPARC, LOXL2, LIMS4, TRAJ54, RP11-512N21.1, TRAJ30, CLLU1-AS1, AC018634.9, SMPD1,
PENK, FRG1CP, POSTN, LPXN, ITGA11, TRPA1, PRAF2, CLIP3, FKBP10, DOK5, ARHGAP24, IFIT2, CXCL3, CLIP2, COL5A1, DOCK10, FGF7, IL6, IGKJ2, BTN2A1, PKIG, CCL7, CD99, IGHV1-69-2, RFTN1,
CTB-113I20.1, CD80, FCRL4, RPL12P21, ACKR4, MAP1A, FOXS1, IGFBP7, MMP2, MYL9, FRMPD4, RIN3, IL12A, COL1A2, GPX8, ADAM12, BRI3, RP11-538P18.1, APOL2, DACT1, ADAMTS6, CNRIP1, JCAD, TRAJ27, DAB2,
BTF3P9, FCRLA, CCL1, RASA3, CTB-85P21.1, RP6-29D12.3, KRTAP13-2, ZEB1, RP11-81H14.4, IFITM3, NPR2, CMPK2, CYTL1, COL5A2, HCG22, FOXD1, RP11-460I13.6, EPSTI1, COL4A1, GPR15, XAGE3, IGFBP6, LARP6, CLMP, PDGFRA,
RP3-486I3.4, ICAM1, PTP4A1P2, AF131215.1, P4HA3, FBN1, RPL30P14, CD300A, CCR7, BDKRB2, GPX1P1, CALU, RPL34P33, ADAM19, PFN1P10, IL1R2, COL6A1, CTSL, GLIS1, ADAMTS2, ST3GAL3, TRAJ58, SMIM10, GPR25, RP4-581O6.1,
CXCL6, NENFP2, RP11-1057N3.2, PSMB9, FXYD5, LY96, RPL7P5, MXRA7, COL5A3, ANTXR2, SPON2, RPS15AP9, GFPT2, RP11-147K6.2, MYOCD, COL6A2, CTC-260E6.2, RP11-85G20.2, RP11-702M1.2, RPS20P20, RP11-313E4.1, PRDM1, FKBP7, RPL36AP6, GALNT5,
SSH1, DZIP1, DDR2, IFI44, TGFB1I1, FEZ1, TRAJ45, CXCL10, HLX, EPHA5, TPST2, ELK1, F8A3, CLEC11A, PLIN2, RP11-123M21.2, ADAMTS12, AC006445.6, RP11-795H16.2, GYPC, FAM167A, IL1R1, IL22, IFITM1, EMILIN1,
VKORC1, RUNX2, PLEKHA4, RP11-543E8.2, PXDC1, POFUT2, SHISA4, PLPPR4, CRTAP, AC005229.5, CERCAM, CLEC17A, MX2, PRRX2, RP11-242C24.3, FTH1P5, IRX2-DT, RAI14, CEBPB, AC068137.13, RNASEK, SMIM3, CYB5R3, RP4-803A2.1, RP11-229A12.2,
KDELR3, THEMIS2, BTN3A3, KIF26B, COL4A2, AC006539.2, RPS3AP22, KLHDC8B, INHBE, PCOLCE, COL1A1, RP11-272G22.2, WDFY1, ATF5, TNFRSF11B, RHOQ, ADPRH, RPL17P20, NREP, TSHZ3, P3H1, GK, ITPRIP, WIPF1, RPS4XP21,
ANP32BP3, ALAS1, AHRR, SHFL, CAPZB, MS4A1, APOBEC3G, APOC1, PTGFR, IL1B, TLR9, IFNAR2, AC004837.3, FNDC4, SAMD9L, CTD-2538A21.1, NLGN2, ARFGAP3, B3GNT9, ZBTB47, F2R, LTA, C8orf88, SH3KBP1, TRPV2
